# MP:0001891 hydroencephaly

Organism: Mus musculus
Source: Enrichr library MGI Mammalian Phenotype 2017
Set type: genes associated with a phenotype

Genes (99):
- Msi1 (musashi RNA-binding protein 1)
- Ninj1 (ninjurin 1)
- Cycs (cytochrome c, somatic)
- Itgav (integrin alpha V)
- Tpbg (trophoblast glycoprotein)
- Nme7 (NME/NM23 family member 7)
- Nme5 (NME/NM23 family member 5)
- Apaf1 (apoptotic peptidase activating factor 1)
- Hsd17b2 (hydroxysteroid (17-beta) dehydrogenase 2)
- Vac14 (Vac14 homolog (S. cerevisiae))
- Zic5 (zinc finger protein of the cerebellum 5)
- B4gat1 (beta-1,4-glucuronyltransferase 1)
- Tinf2 (Terf1 (TRF1)-interacting nuclear factor 2)
- Mks1 (MKS transition zone complex subunit 1)
- Rfx4 (regulatory factor X, 4 (influences HLA class II expression))
- Tgif1 (TGFB-induced factor homeobox 1)
- Myh10 (myosin, heavy polypeptide 10, non-muscle)
- Nrp2 (neuropilin 2)
- Msx1 (msh homeobox 1)
- Mns1 (meiosis-specific nuclear structural protein 1)
- Foxc1 (forkhead box C1)
- Marcksl1 (MARCKS-like 1)
- C11ORF63
- Srgap3 (SLIT-ROBO Rho GTPase activating protein 3)
- Prmt3 (protein arginine N-methyltransferase 3)
- TP53BP2
- Cetn2 (centrin 2)
- Golga1 (golgin A1)
- Llgl1 (LLGL1 scribble cell polarity complex component)
- Lbr (lamin B receptor)
- Kif27 (kinesin family member 27)
- Kif3a (kinesin family member 3A)
- Ift172 (intraflagellar transport 172)
- Frem2 (Fras1 related extracellular matrix protein 2)
- Scn8a (sodium channel, voltage-gated, type VIII, alpha)
- Chd7 (chromodomain helicase DNA binding protein 7)
- Rpl31 (ribosomal protein L31)
- Gli3 (GLI-Kruppel family member GLI3)
- Celsr1 (cadherin, EGF LAG seven-pass G-type receptor 1)
- Suz12 (SUZ12 polycomb repressive complex 2 subunit)
- Smurf2 (SMAD specific E3 ubiquitin protein ligase 2)
- Drc4 (dynein regulatory complex subunit 4)
- Itgb8 (integrin beta 8)
- L1cam (L1 cell adhesion molecule)
- Rad50 (RAD50 double strand break repair protein)
- Gtf2ird1 (general transcription factor II I repeat domain-containing 1)
- Asah1 (N-acylsphingosine amidohydrolase 1)
- Gli2 (GLI-Kruppel family member GLI2)
- Dnaaf2 (dynein, axonemal assembly factor 2)
- Pomk (protein-O-mannose kinase)
- Nr2e1 (nuclear receptor subfamily 2, group E, member 1)
- Hydin (HYDIN, axonemal central pair apparatus protein)
- Nherf1 (NHERF family PDZ scaffold protein 1)
- Pfdn1 (prefoldin 1)
- Dnm2 (dynamin 2)
- Odad2 (outer dynein arm docking complex subunit 2)
- Ccno (cyclin O)
- Nampt (nicotinamide phosphoribosyltransferase)
- Notch3 (notch 3)
- Arl6 (ADP-ribosylation factor-like 6)
- Cilk1 (ciliogenesis associated kinase 1)
- Pdcd6ip (programmed cell death 6 interacting protein)
- Slc39a4 (solute carrier family 39 (zinc transporter), member 4)
- Dscam (DS cell adhesion molecule)
- Nfix (nuclear factor I/X)
- Dnah5 (dynein, axonemal, heavy chain 5)
- Nfia (nuclear factor I/A)
- Kif7 (kinesin family member 7)
- Vav2 (vav guanine nucleotide exchange factor 2)
- Tubb2b (tubulin, beta 2B class IIB)
- Apob (apolipoprotein B)
- Wnt1 (WNT family member 1)
- Pkd1 (polycystin 1, transient receptor potential channel interacting)
- Gldc (glycine decarboxylase)
- Mtf2 (metal response element binding transcription factor 2)
- Ulk4 (unc-51-like kinase 4)
- Socs7 (suppressor of cytokine signaling 7)
- Casp3 (caspase 3)
- Ophn1 (oligophrenin 1)
- Ccdc40 (coiled-coil domain containing 40)
- Egfl8 (EGF-like domain 8)
- Lrrcc1 (leucine rich repeat and coiled-coil domain containing 1)
- Bicd2 (BICD cargo adaptor 2)
- Bbs1 (Bardet-Biedl syndrome 1)
- Lmx1a (LIM homeobox transcription factor 1 alpha)
- Adgra2 (adhesion G protein-coupled receptor A2)
- Cdon (cell adhesion associated, oncogene regulated)
- Col10a1 (collagen, type X, alpha 1)
- Stk36 (serine/threonine kinase 36)
- Foxj1 (forkhead box J1)
- Usp18 (ubiquitin specific peptidase 18)
- Mboat7 (membrane bound O-acyltransferase domain containing 7)
- Jam3 (junction adhesion molecule 3)
- Rnd3 (Rho family GTPase 3)
- Napa (N-ethylmaleimide sensitive fusion protein attachment protein alpha)
- Gdf7 (growth differentiation factor 7)
- Stra6 (stimulated by retinoic acid gene 6)
- Col18a1 (collagen, type XVIII, alpha 1)
- Casp9 (caspase 9)
